Set: ubiquitin conjugating enzyme complex
Species: Homo sapiens
Database: Harmonizome dataset COMPARTMENTS Text-mining Protein Localization Evidence Scores
Description: Any complex that possesses ubiquitin conjugating enzyme activity. (Gene Ontology, GO_0031371)
Set type: cellular component
Association: protein-cellular component associations from automated text-mining of biomedical literature
Measurement: association by text-mining

Genes (72):
UBE2N, UBE2V2, UBE2H, RAD18, TRAF6, TIFA, UBE2E2, PEDS1, SLC35B3, UBA52, OTUB1, PEDS1-UBE2V1, UBE2W, TAB2, HLTF, RNF111, SHPRH, MAP3K7, UBE2D3, IGF2BP3, SPCS1, PELI1, ZNF274, PRKACB, IGF2BP2,
PRKN, UBE2S, PCNA, TRIM5, HSD17B1, CCL15, UBE2E3, DLD, IGF2BP1, UBE2K, SMURF2, RFC2, CNOT1, CHFR, TAB1, TRAF2, TREX2, RNF168, IRAK4, UBE2I, TCEA1, UBC, RAD52, POLH, RNF4,
RPS27A, SULT1E1, UBB, REV1, MAP4K5, REV3L, ISG20, UBE2D2, ISG15, IRAK1, SUMO3, GABARAP, SUMO2, ATG12, XPC, BRCA1, IGF2, IL17A, HSP90AA1, CREB1, BRCA2, HSPA4
